Organism: Homo sapiens
Source: Harmonizome dataset GeneRIF Biological Term Annotations
Set type: biological term
Association: gene-biological term associations from literature-supported statements describing functions of genes
Measurement: association by literature curation

Genes (864):
BNIP3, HDAC1, SELENOP, BMP6, EIF5A2, GP6, EPHA7, KIF3A, TIA1, NTRK2, ABL1, CAST, SLIT2, PRAME, AIFM1, TNFSF13B, XRCC1, MMP19, MIR29A, ABCC1, CD36, ALB, CD248, TOMM40, ASNS,
VDR, CCN1, LMNA, COL10A1, IL24, CCL5, CTAG2, ACVRL1, SNCA, SALL4, MIR190A, F11R, OXTR, PTEN, ABCA1, S100B, STAT1, HLA-DRB1, AGER, FGF2, PGRMC1, S100A4, GPX1, C3, INA,
MLH1, EPAS1, GRK2, IGBP1, ABCC2, MAD2L1, KLK3, TPSAB1, RASSF2, KAT2B, TAGLN, MSH2, TAP1, HLA-B, PTK2, ID4, MSTN, SDC1, CDK2AP1, MIR22, CD55, SNAI2, CCR5, IDH2, ALK,
WNT7B, TP53, IL33, BAX, LEP, CEACAM3, HMGA2, PYGO2, KLK11, VCP, CA12, MTHFR, IL12B, GPT, CALR, TRPV2, CCL2, DKC1, RB1, CRNN, AHR, BCL2, MTUS1, EGF, HSPB1,
VEGFD, AHRR, SATB2, CXCL13, CDA, MFAP5, RALA, CXADR, MIR499A, CCL17, PLAU, MELK, ZMYND10, CSNK1D, BMP4, REG1A, XBP1, LMX1A, TYMS, SNAI1, CD151, ID1, GSTM1, PDPN, HOXB8,
AKR1C2, LMAN1, LTB4R2, HRAS, NKX2-1, NTRK1, PPP1R9B, MIR100, CDH3, MAP2K2, CSPG4, PON1, LDLR, PDE5A, TNFSF11, MIR15A, GALNT3, PXN, CLCN1, IGFBP7, NOX1, RELB, BRD8, IL1A, VEGFC,
ALX4, TEK, DDX5, VCAN, LGALS2, SCARB1, KDR, PEBP1, WIF1, RAC1, SOX9, GSTP1, DUSP1, MIR221, PINK1, CTSB, GHRL, MIR124-3, NOG, PHGDH, AREG, MTNR1A, MAML2, TRIM44, ADIPOR1,
RHBDD2, RBP4, S100A13, XAF1, GRIA2, SGK1, CHD1L, PER2, ABCC4, MMP3, CRP, ITGB1, PCDH10, PPARG, MIR130B, ADAMTS13, RUNX3, IRS1, MIR20B, BAG3, CA1, LGR5, A2M, MIR223, JUNB,
PAEP, CYTL1, DKK1, ST6GALNAC1, ERG, COL1A1, ITGAV, MALT1, GJA4, CAPNS1, GPC3, IL1B, ANG, MMP14, HIF1A, ERCC5, MSMB, WWOX, RNASEL, FOXP3, SOD1, PTGDS, CEACAM1, FBXW7, TAP2,
CCND1, RUVBL1, CTLA4, SFRP1, TNNT2, PTMA, CX3CL1, BDNF, ANXA1, SIRT3, ADAM29, CREBBP, FCN3, ESR1, CYP2C9, MIR199A1, PRKN, STAB1, SERPINB3, AQP4, EDNRA, AFP, MIR24-1, MAPK7, LDHA,
CTNNB1, TERC, FCER2, IDH1, WNT1, EREG, HMMR, MTNR1B, EDN1, C2, MMP2, SDC4, CYP1A1, CCR6, MIR16-1, TGFB1, TNF, KCNC4, SKI, KRT17, SRSF2, MAP2K1, MERTK, KRT18, OLR1,
RARB, ADGRE5, IL18, CHFR, REPS2, ABCB1, LTBP1, MBP, FGF1, CPT1A, ERBB3, CDCP1, ANXA10, SMAD4, CDKN1B, TOP1, TP63, UBE2C, PPP2CA, FOXC1, MYO18B, BAG1, SAA1, ENG, HNF4A,
MAPK1, CD1C, TNFRSF10B, HLA-G, SELE, TGIF1, MIR214, NBN, ADAM9, PIK3CA, CDKN2B, OGG1, LEPR, MIR148A, MIR124-2, MUTYH, AKR1B10, KISS1, KLK15, ID2, CYP2C19, HLA-A, MIR92A1, MTDH, LGALS1,
CA2, AQP8, IL33R, TXNIP, COL4A3, FRK, MME, TNFRSF11B, ADIPOQ, FBLN1, ALDH1A1, XPC, FAS, VCAM1, BCL2L1, KLK10, STK11, PAK1, SOD2, HIF1AN, SERPINF1, TM6SF2, CX3CR1, ABRAXAS1, PLA2G7,
PPBP, MIR30C1, CYP27B1, COL18A1, FOLH1, NRCAM, AQP1, CXCL5, MCAM, PARK7, TIMP1, KLK6, APC, PROM1, SEPTIN9, EZH2, SNCB, ERCC2, ATM, TDRP, NOTCH3, MKI67, RET, ERBB2, MIR206,
TWIST1, MIR335, PGR, LIMS1, MIR34A, LIPC, MIR200A, DKK3, RAD51B, NPPB, IFNL3, UGT1A1, LDHB, UBIAD1, ARMS2, HMOX1, KRAS, TAC3, NTRK3, PRL, KLK14, CTAG1B, MIR135B, AHSG, SFTPB,
DCC, MTHFD1, CD163, GLI1, EPOR, CXCL12, ITGB2, IL17RD, SOCS1, NPM1, PROCR, WASF3, SFRP5, BSG, HOXB9, IGF2, GATA1, ATP7B, ING1, FLT1, TNFRSF6B, PAK2, CFB, PDGFRB, MIA,
ADM, PGRMC2, UCN, NDRG1, SPINK1, STAT3, CFI, XIAP, PDGFA, MIR9-3, ADRB2, BRCA2, NOTCH1, F7, SMTN, GDF15, HORMAD2, CD38, F3, MIR222, FOS, L1CAM, MIF, NHERF1, TAPBP,
F2RL1, ERAS, CD160, CXCR4, MIR31, EZR, TFPI2, ANP32A, PDX1, TLR2, IGFBP3, CHI3L1, KEAP1, CTTN, IFI30, COL2A1, TGFA, JAK2, EPHA1, CCL19, VEGFA, DPYD, PDCD1, PRKDC, IGF1,
RRM1, LGALS3, SFRP2, CCN3, APOA1, CDKN2A, RXRA, CD82, HP, CSK, MUC1, DRD2, TOP2A, GSTT1, U2AF1, ESR2, CDX2, BAP1, CYP3A4, ANGPT1, NAMPT, TGFB2, FN1, C5AR2, PTX3,
CXCR5, DPP4, EEF1D, BCL6, TRMT11, NCAM1, MPO, DLX2, MIR205, PTP4A3, HES1, CBR3-AS1, PTHLH, CTNNA1, PRLR, PIN1, SMC4, KLLN, LPL, CXCL8, TIMELESS, CD274, B2M, C5, TUBB,
MAGEA1, KLK7, KIT, ABCG2, GNB3, CORO1C, GH1, ACTN4, LIPG, PLCE1, HMGB1, AQP3, CFH, NODAL, SELPLG, ADAM17, IL11RA, STC1, APOBEC3G, PNPLA3, BMP7, CDH13, ASAH1, BST2, IL17RC,
TRB, TRA, CD40, KL, FLT4, HCRT, CADM1, GSS, IGF1R, CHGA, BRCA1, WNT5A, PF4, USP8, CDC7, TRIM63, BMP1, NAT2, FOXO3, STAG2, STAT5A, MMP1, TNFRSF12A, PRKCI, MDM2,
FANCL, ASS1, MVP, FOXL1, FHIT, CD40LG, IL10, CRTC1, SERPINE1, GRP, BRAF, HSPA5, ENPP1, FGF7, SOCS2, ADAM15, HSP90AA1, CA9, RASSF1, KLF6, WFDC2, TUBB3, CCNL1, HGF, SERPINB4,
CCK, CYP2D6, HFE, FASN, LRP5, NPPC, HSPD1, GNAS, ABO, GALNT14, MACC1, MMP9, LCN2, IL1RN, APOB, F2, HLTF, BMI1, WT1, BCL2A1, CD99, AGT, MX1, TMPRSS4, RSF1,
PRKCA, BIRC5, CXCL10, MIR125B1, GLO1, ITGAM, AR, TYMP, ACE, MIR429, TXNRD1, PDCD6, ABCB5, TERT, TFAP4, LAMA5, KLRC1, MYC, MIR375, ADIPOR2, PARP1, CSF3, SP1, AMACR, VTCN1,
COL8A1, IFNG, TNNI3, USB1, CCN2, MIR19A, CD44, SPA17, SLC29A1, CD59, AKT1, TARDBP, NES, MTA1, CDH1, DIABLO, EPO, MIR196A2, RHOA, HTRA1, MGMT, AGO4, MPL, MTOR, CDKN1A,
SIRT1, HYOU1, IRAK1, SLC29A3, PDGFB, ID3, DCN, TMPRSS2, NUCB2, REST, ACAN, FOXO1, NRP1, CLU, CHRNA3, LAMC1, CD276, ACTC1, FRMD4B, TNFAIP3, RAB25, MIR183, CDK6, PTGER2, SPARC,
CYP2E1, CAV1, MSN, MAPT, NR3C1, SIX1, DDAH1, IGF2R, HAMP, SLC2A4, S100A7, ING2, EGFR, SMAD2, NCOR2, SERPINA1, MAPK3, NME1, IL6, PLAUR, FBLN5, CBS, CYP4V2, APOE, ILK,
PODXL, PDCD4, NRAS, S100A12, MALAT1, CETP, NSD2, MAPK14, MIR93, SOX11, F2R, CFTR, CYP19A1, TIMP2, APEX1, FCGR2A, GLUD1, LIG4, FZD5, ADAM8, CD109, SCG2, FKBP5, EGFL8, S100A6,
FZD4, BECN1, CFL1, MCM7, BMP2, SLC16A2, FSCN1, KRT19, BRK1, TNFRSF4, KLRK1, PTK2B, MSR1, MIR200B, UBE2I, CFLAR, LYZ, DCK, MICA, SNCG, SOCS3, PIWIL4, NOS3, GHR, ETS1,
HPSE, RELA, SPP1, SMO, APP, UCHL1, MMP7, AKT2, CASP7, ZNF175, PAX8, GJA1, CELA3B, GNL3, BUB1, DNMT1, BCAT1, DNM2, PRSS3, PSD, CCN4, CYP1B1, RARG, PTPN22, MLANA,
MIG7, DNMT3A, ERCC1, TFE3, UNC5C, AGO2, RUNX2, MIR150, VIM, PRG4, ALCAM, CAVIN1, MBL2, TNFRSF8, ICAM1, TLR4, HAVCR2, FGFR2, SLC12A3, CEACAM5, EBAG9, MET, NFE2L2, NLRP3, CLEC4C,
ADH1A, CD9, LDHC, RBM20, FGFR4, NFKB1, SERBP1, FGF23, EIF4E, MMP11, TGM2, MUC16, TOX3, NKX3-1, XRCC3, FLT3, MUC4, IL4, STOML2, HNRNPK, GSK3B, PDE4B, IL19, MIR21, GOLM1,
RDX, ITGA2, RAD51, FABP1, S100A7A, KRT7, RCOR1, PSG2, PTGS2, RAB31, PPP2R2B, PTGER4, GRN, ANGPT2

Gene list: advanced
